Organism: Macaca mulatta
Source: Gene Ontology annotations
Aspect: biological process
Evidence codes: IEA electronic annotation

Genes annotated directly (3):
- ADRA2A (adrenoceptor alpha 2A): involved in, IEA
- ADRA2B (adrenoceptor alpha 2B): involved in, IEA
- ADRA2C (adrenoceptor alpha 2C): involved in, IEA

GO term: negative regulation of norepinephrine secretion
Any process that decreases the frequency, rate or extent of the regulated release of norepinephrine.
Identifier: GO:0010700
Parent terms: is a regulation of norepinephrine secretion; is a negative regulation of catecholamine secretion
Regulates: negatively regulates norepinephrine secretion
